Organism: Drosophila melanogaster
Source: FlyBase phenotype annotations (phenotypic class, or the anatomical structure affected)

Genes whose perturbation gives this phenotype (3):
- Apc2 (Adenomatous polyposis coli 2): Apc2<ΔS> (increased number) PMID:15647321; Apc2<d40> (increased number) PMID:15647321
- hh (hedgehog): hh<21> PMID:15647321
- wg (wingless): wg<NE2> PMID:15647321; wg<l-12> (heat sensitive) PMID:15647321; wg<l-17> PMID:15647321; 4 more

Phenotype: abdominal ventral acute muscle 3 founder cell
Muscle founder cell that generates an abdominal ventral acute muscle 3 fiber (Cox and Baylies, 2005).
Identifier: FBbt:01000597
Parent terms: is a muscle founder cell; part of embryonic abdominal segment
